# Sneddon syndrome

Organism: Homo sapiens
Source: Enrichr library Rare Diseases AutoRIF Gene Lists
Set type: genes associated with a disease
Resource: https://amp.pharm.mssm.edu/geneshot/

Genes (35):
- ADA2 (adenosine deaminase 2)
- BAP1 (BRCA1 associated deubiquitinase 1)
- CD14 (CD14 molecule)
- RIOX2 (ribosomal oxygenase 2)
- KMT2B (lysine methyltransferase 2B)
- TTPA (alpha tocopherol transfer protein)
- POR (cytochrome p450 oxidoreductase)
- SCN1A (sodium voltage-gated channel alpha subunit 1)
- NAV1 (neuron navigator 1)
- KMT5B (lysine methyltransferase 5B)
- MUSK (muscle associated receptor tyrosine kinase)
- CAPS (calcyphosine)
- SRI (sorcin)
- CD80 (CD80 molecule)
- BDNF (brain derived neurotrophic factor)
- CA1 (carbonic anhydrase 1)
- ECD (ecdysoneless cell cycle regulator)
- IL2 (interleukin 2)
- VHL (von Hippel-Lindau tumor suppressor)
- ASH1L (ASH1 like histone lysine methyltransferase)
- DCC (DCC netrin 1 receptor)
- TNF (tumor necrosis factor)
- ACE (angiotensin I converting enzyme)
- KMT2C (lysine methyltransferase 2C)
- PIP (prolactin induced protein)
- FRY (FRY microtubule binding protein)
- TAT (tyrosine aminotransferase)
- HP (haptoglobin)
- KDM5B (lysine demethylase 5B)
- ITCH (itchy E3 ubiquitin protein ligase)
- CD1A (CD1a molecule)
- BID (BH3 interacting domain death agonist)
- CD34 (CD34 molecule)
- PRKN (parkin RBR E3 ubiquitin protein ligase)
- CA2 (carbonic anhydrase 2)
